fructose 1,6-bisphosphate 1-phosphatase activity (GO:0042132)
Mus musculus, miEAA, GO Annotations indirect mature

microRNAs (2):
- mmu-miR-412-3p
- mmu-miR-1983
